TCF23 (transcription factor 23)
Homo sapiens, ChEA3 tissue library, fibroblast

Content: genes co-expressed with the factor in samples of this tissue

Co-expressed genes (300):
RP11-307A17.2, HAMP, LAIR1, C2orf81, MRPS17P1, PRRG4, IKZF3, SLFN12L, YWHAQP5, SPN, ZNF556, PTPN7, CATSPERG, AC110926.4, PSPN, PLIN5, NOS1, CFAP97D1, ZNF835, ATP1A4, DNAAF1, ZNF665, ZNF793, CEACAM22P, MEFV,
FAM227A, TMEM105, RP1L1, TSLIG3C, RP5-1000K24.2, ZNF674, ABHD1, ADGRD2, TRIM73, CTC-281F24.3, TMEM266, AC156455.2, FAM221A, RPS6KA5, SPATA6L, RP11-551L14.4, CLEC7A, ACOXL, CFAP107, PDE6A, NLRP12, ADGRF1, IYD, FCAR, CR1,
CCL22, GGT6, AC016712.1, CCL28, CA5A, RP11-566K19.12, MDS2, ZNF383, TERB1, AL354828.1, ZNF169, ZNF382, CTCFL, RASSF6, C5AR2, VAV1, TNFRSF9, PKD1L2, NOTCH4, GP2, C4BPB, MZB1, ANKLE1, RP11-583F2.1, CYP1A2,
MYLK3, CD300LG, SLC24A4, CD84, FAM153B, HRH4, PRR19, SLC11A1, DCDC1, PIGR, RP11-382D8.5, CA6, KIR3DX1, NCMAP, RP11-231P20.2, ARL11, PRSS40A, MTCO1P25, SLC28A2, EYS, ODAPH, DRC8, CCDC88B, LRMDA, CFAP92,
CFAP221, MYO1F, LILRB5, RNF125, STMND1, SLC13A5, SERPINA10, WNT9B, PINLYP, AL353898.1, ABCA13, GYG2P1, AGXT, TRIM58, GPR82, ATP6V0D2, PLEKHD1, FCRL2, LY9, PCDHA4, TBC1D27P, CTB-134H23.3, SPIB, VWA5B1, SEC14L4,
SLC26A8, RP11-586D19.1, NUGGC, MKRN9P, ZNF713, PTCHD1, ZC3H12D, CDC20B, RPS6P20, FBXW10, SIDT1, LILRA6, RP11-339B9.1, SACK1F, ANKRD45, DMC1, SLC19A3, TNFSF14, MCF2L2, MPV17L, VSIG1, SLC14A2, MYCBPAP, ANKRD62, MANSC1,
PAAF1, MRLN, SLC1A6, VENTXP4, PCDHGA8, COL28A1, RP11-153M7.3, LILRB1, CIMIP5, TRPM6, DIRAS2, ZNF843, OPRD1, CRX, ZNF321P, FUT6, WDR97, SCIMP, RP11-74M13.4, XKR5, NR1I3, CYP2B7P, ZNF396, RP11-515E23.1, NIBAN3,
FRMPD3, MAST1, GMFG, RP13-198D9.4, HYAL4, SULT2A1, SMPD3, C5AR1, CCDC30, AARD, ATP10B, INGX, RSPH10B, FRRS1L, ADGRG2, TAF8, NPFFR1, CRTAM, DUOX1, DAND5, SYTL1, UNC13C, CABP4, TLCD3B, RSPH10B2,
NOS2P3, OR7D2, AC005281.1, MDM4, NYAP2, TTYH1, BRDT, ALDH8A1, BORCS8, ZNF785, ARHGAP15, FER1L5, RP11-809N15.3, DGKB, CD22, SDR42E1, SGSM1, OTUD6A, PTGES3L, TCERG1L, STRC, SLC51A, ESR2, ACOT11, CDH17,
KLRD1, CCDC24, RPS6KL1, APOC1P1, IGSF6, DMBT1L1, ZBTB25, LRRC57, TVP23C, SRARP, SFTPB, CEACAM1, LPO, ZNF500, CCDC198, USE1, TOGARAM2, FAM9C, LRG1, ELAPOR1, NOTO, PPP5D1P, TSPAN10, PLA2G2D, CHST6,
CARD14, ASB18, CLNK, SFXN2, LINC02210, SIGLEC8, TBC1D30, PYGM, SLC36A2, CYP4F8, CLEC3A, TRA2A, SWSAP1, GFI1B, IGHVII-30-43, IARS2P1, AL365202.1, MAP4K1, KIF6, ACSM2A, ONECUT3, WBP2NL, CIROZ, ZNF506, SLC30A2,
RP11-386I23.1, CFAP69, CYTH4, STAP2, RASGRP3, EFCAB12, SV2C, ZBTB8B, LYL1, PRR23C, HELB, SLC52A3, ST18, SLC52A1, LASP1NB, GIPR, RP11-624J6.2, REXO1L1P, C2orf92, SLC25A34, ZKSCAN3, FAM47E, RASGRP4, POU2AF1, DDX25
